pp2b
Homo sapiens, Harmonizome dataset GeneRIF Biological Term Annotations

Set type: biological term
Association: gene-biological term associations from literature-supported statements describing functions of genes
Measurement: association by literature curation

Genes (11):
CDK9, GSK3B, JUN, MAPT, PPP1CA, PPP2CB, PPP3CA, PRKACA, RN7SK, SMPD3, SP1
